Organism: Homo sapiens
Source: Enrichr library ENCODE TF ChIP-seq 2015
Set type: target genes near binding peaks of a transcription factor in ChIP experiments
Resource: http://genome.ucsc.edu/ENCODE/downloads.html

Genes (2000):
A4GALT, AACS, AAMP, AASDH, AATF, ABAT, ABCA7, ABCB8, ABCC5, ABCD3, ABCF3, ABHD17A, ABHD8, ABT1, ABTB2, ACAA2, ACAD11, ACBD3, ACER3, ACO1, ACOT9, ACP2, ACRBP, ACTA2, ACTN4,
ACTR5, ACVR1B, ADAM17, ADAM22, ADAM28, ADAMTS6, ADAR, ADPGK, ADRB2, AFF1, AFF4, AGAP2, AGBL3, AGGF1, AGPAT3, AGPAT4, AGPS, AHI1, AHSA1, AIRIM, AKAP17A, AKAP9, AKIP1, ALDH2, ALDH4A1,
ALDOA, ALG11, ALG12, ALKBH3, ALKBH4, ALKBH5, ALS2, AMDHD2, AMZ2, ANAPC4, ANKMY2, ANKRA2, ANKRD10, ANKRD13A, ANKRD17, ANKRD26, ANKRD31, ANKRD36BP2, ANKRD52, ANKRD54, ANKS6, ANKZF1, ANO9, ANXA11, AP1AR,
AP1G1, AP2B1, AP3M1, AP3M2, AP3S1, AP4B1, AP5M1, APLP2, APOOL, ARAF, ARAP2, ARB2A, AREL1, ARF6, ARFGAP1, ARFGEF1, ARG2, ARHGAP10, ARHGAP44, ARHGAP9, ARHGDIB, ARL2BP, ARL4D, ARL6IP1, ARMC6,
ARMCX3, ARPC1A, ARPC4, ARPC4-TTLL3, ARRB2, ARRDC2, ARVCF, ASB3, ASB8, ASCC2, ASH2L, ASPH, ASXL2, ATF2, ATF6B, ATF7, ATG101, ATG12, ATG16L1, ATG16L2, ATG4A, ATG4C, ATG7, ATP1B3, ATP2A3,
ATP5F1D, ATP5PO, ATP6AP2, ATP6V0A1, ATP6V1C1, ATP7A, ATRIP, ATRN, ATRX, ATXN1L, AXIN1, AZIN1, B2M, B3GNT1, B3GNT2, B4GALNT1, B4GALT4, BAG4, BAMBI, BARD1, BAX, BBS1, BBS10, BBS4, BCAT2,
BCKDK, BCL2L2, BCL2L2-PABPN1, BCL7C, BCS1L, BDH2, BFAR, BICC1, BIN3, BIVM, BLTP2, BLTP3A, BMP1, BMPR2, BMS1P4, BOLA1, BORCS6, BORCS8, BORCS8-MEF2B, BPHL, BRAF, BRAP, BRCA2, BRF2, BRICD5,
BRIX1, BRME1, BRMS1, BROX, BRWD1, BSN-DT, BTBD6, BTBD7, C12orf60, C19orf44, C19orf53, C1D, C1GALT1, C1GALT1C1, C1orf220, C1orf52, C21orf91, C22orf23, C2orf68, C2orf69, C2orf76, C3orf38, C3orf52, C5orf22, C6orf120,
C6orf52, C9orf78, CABIN1, CACNB4, CALHM2, CALM2, CALU, CAPZA2, CASC3, CASP6, CASP9, CASTOR3P, CBFA2T2, CC2D1A, CCDC121, CCDC127, CCDC136, CCDC138, CCDC157, CCDC163, CCDC167, CCDC191, CCDC32, CCDC34, CCDC43,
CCDC57, CCDC66, CCDC82, CCDC86, CCDC9, CCNG1, CCNI, CCNYL1, CCS, CCT3, CCT6A2P, CD151, CD164, CD52, CD69, CD99P1, CDADC1, CDC25A, CDC7, CDCA8, CDIN1, CDIPT, CDK2, CDK5RAP3, CDKAL1,
CDKL3, CDKN2AIP, CEBPG, CEND1, CENPB, CENPC, CENPE, CENPK, CENPL, CENPO, CENPW, CEP131, CEP170, CEP41, CEP68, CEP76, CERS5, CES3, CFAP53, CFAP68, CFAP97, CFL1P1, CGRRF1, CHAF1A, CHD4,
CHD8, CHLSN, CHMP1B, CHMP6, CHMP7, CHST11, CIAO3, CIRSR, CITED2, CKAP2L, CLCN6, CLIC4, CLIP2, CLK2, CLUHP3, CLYBL, CMSS1, CNBP, CNDP2, CNOT1, CNOT11, CNOT4, CNOT6, CNR2, COA3,
COA7, COASY, COBLL1, COMMD1, COMMD2, COMMD4, COMMD6, COMMD9, COPB1, COPB2, COPE, COPS4, COPS5, COPS9, COQ5, CORO1B, COX10, COX17, COX4I1, COX6A1, COX6B1, COX7A2, COX7B, COX7C, COX8A,
COXFA4, CPD, CPSF1, CPSF2, CPSF4, CRADD, CRBN, CREBBP, CRLS1, CRYBB2P1, CRYZ, CSNK1G1, CSRP1, CSTB, CSTF1, CSTF3, CTDSPL2, CTNNAL1, CTNNBIP1, CTNNBL1, CTNS, CTR9, CTSC, CTTNBP2NL, CTU2,
CUL1, CUL3, CWC15, CWC27, CWF19L1, CXADR, CYP39A1, CYTIP, DARS1, DBNL, DCAF12, DCAF7, DCPH1, DCTN2, DCTN3, DCUN1D2, DCUN1D4, DDIT4, DDX10, DDX17, DDX19B, DDX20, DDX24, DDX31, DDX41,
DDX46, DDX54, DDX55, DEAF1, DECR1, DEDD, DEGS1, DELE1, DENND1A, DENND4A, DEPDC1B, DEPDC4, DESI1, DESI2, DGAT1, DGKQ, DHDDS, DHFR, DHODH, DHRS1, DHRS11, DHX37, DHX38, DHX57, DHX58,
DHX8, DIAPH3, DIDO1, DIS3L2, DLEU1, DMAP1, DMTF1, DMWD, DNAJA1, DNAJA2, DNAJB1, DNAJB11, DNAJB6, DNAJB9, DNAJC16, DNAJC17, DNAJC18, DNAJC28, DNAJC30, DNAJC8, DNAJC9-AS1, DNAL1, DNAL4, DNASE2, DNLZ,
DNMT1, DNTTIP2, DOLK, DOLPP1, DPH5, DPM1, DPY30, DPYD, DR1, DRG1, DSN1, DTWD2, DTYMK, DUSP18, DVL2, DXO, DYM, DYNC1LI2, DYNC2H1, DYNC2I1, DYNLT1, DZANK1, EAF1, EAF2, EBLN3P,
EBP, ECI1, EDEM3, EEF1AKMT2, EEF1G, EFCAB11, EFCAB7, EFNA4, EID1, EID2, EID2B, EIF2B1, EIF2D, EIF2S2, EIF2S3, EIF3A, EIF3L, EIF3M, EIF4A3, EIF4E2, EIF4H, EIF5, EIF6, ELAC2, ELAPOR2,
ELOF1, EMC2, EMC4, EMC7, EMC8, EME1, ENAH, ENDOG, ENKD1, ENPP1, ENPP4, ENPP5, ENTPD7, ENTREP3, EOLA2, EPB41L5, EPG5, EPHB1, ERCC1, ERCC4, ERCC5, ERCC6L, ERCC6L2, ERH, ERI3,
ERICH6, ERLEC1, ERLIN1, ERMAP, ERN1, ERP29, ERV3-1, ESCO2, ESPL1, ESS2, ESYT1, ETHE1, EWSR1, EXOC1, EXOC3, EXOC3-AS1, EXOC5, EXOSC2, EYA3, FAAP24, FAM110A, FAM114A2, FAM117B, FAM120B, FAM161B,
FAM171A2, FAM193B, FAM199X, FAM219A, FAM227B, FAM43A, FAM47E, FAM76A, FAM86EP, FAM89A, FANCD2, FASTKD2, FASTKD5, FBXL18, FBXL9P, FBXO11, FBXO30, FBXO4, FBXO43, FBXO5, FBXW2, FBXW7, FBXW9, FCHO1, FCHO2,
FDPS, FGF9, FIG4, FKBP3, FKBPL, FKTN, FLJ40852, FLT3LG, FN3KRP, FNDC3B, FNTA, FOS, FOXM1, FOXN3, FOXRED2, FPGS, FPGT, FPGT-TNNI3K, FRAT2, FRMD6-AS1, FRMD8, FSAF1, FTO, FUNDC1, FZD1,
FZD2, G2E3, G3BP2, G6PC3, GAA, GADD45GIP1, GAK, GALNT6, GAN, GAR1, GATAD2B, GATB, GATC, GATD3, GBA1, GBA2, GBF1, GCAT, GEMIN4, GEMIN8, GGCT, GID4, GIGYF2, GINM1, GINS1,
GINS2, GINS3, GLE1, GLG1, GLMN, GLMP, GLOD4, GLRX5, GLTP, GMCL1, GMFB, GMPPA, GNAI3, GNG10, GNL3, GNPAT, GNPTAB, GOLGA1, GOLGA7, GON4L, GOPC, GORAB, GORASP1, GPAT4, GPATCH11,
GPATCH2, GPATCH2L, GPBP1, GPC2, GPHRB, GPR132, GPR180, GPRIN1, GPS1, GPSM2, GPX1, GRINA, GTF2H1, GTF2H5, GTF3C4, GUF1, GUSB, H2AC11, H2AC7, H2AJ, H2BC8, H3-3B, H3C11, H3C4, H6PD,
HABP4, HADHA, HADHB, HARS1, HARS2, HASPIN, HAT1, HAUS2, HAUS5, HAX1, HDAC1, HDHD2, HDLBP, HECTD3, HELLS, HERC2P2, HEXA, HEXA-AS1, HIGD2B, HILPDA, HIP1R, HIPK1, HIRA, HLA-DQA1, HLA-DRB5,
HLA-L, HLCS, HMBOX1, HMGB3, HMSD, HNRNPA3, HNRNPC, HNRNPR, HOTAIRM1, HOXA1, HOXB4, HPF1, HPS4, HROB, HSCB, HSD17B11, HSD17B7, HSDL2, HSF2BP, HSP90AA1, HSP90AB1, HSPA8, HTR7P1, HTT-AS, HYCC1,
IBTK, ICAM3, ID1, IDH3G, IER3, IER5L, IFI30, IFI6, IFNAR1, IFRD1, IFT140, IFT38, IFT43, IFT54, IFT56, IFT70A, IFT88, IGFLR1, IGHMBP2, IKBIP, IKBKB, IL10RB, IL12RB1, IL4I1, ILDR1,
ILF2, INCENP, ING2, ING5, INIP, INKA1, INO80B, INO80B-WBP1, INPP4A, INTS12, INTS5, IP6K2, IRAG1-AS1, IRF2BP1, IRF2BPL, IRF5, IRF7, ITCH, ITGAL, ITGAV, ITGB1BP1, ITGB3BP, ITPR2, JAG1, JAGN1,
JAK2, JAZF1-AS1, JPX, KANK2, KAT7, KATNIP, KBTBD2, KBTBD4, KBTBD6, KBTBD7, KBTBD8, KCNC4, KCNN3, KCTD17, KCTD21, KCTD5, KDM2A, KDM4D, KDM5A, KDM5B, KDM5D, KHK, KIAA0232, KIAA0319L, KIAA0825,
KIAA1328, KIAA1586, KIDINS220, KIF14, KIF16B, KIF20B, KIF22, KIF2C, KIF3B, KIF3C, KIF9, KLHL17, KLHL18, KLHL26, KLHL6, KMT5C, KNL1, KNOP1, KNTC1, KPNA5, KRABD3, KRCC1, KRT10-AS1, KRTCAP2, KXD1,
KYAT1, LAMC1, LAMTOR1, LAMTOR3, LAMTOR4, LAS1L, LCLAT1, LDAF1, LEKR1, LIMK2, LINC01530, LIPT1, LLGL2, LMBRD2, LMLN, LMNB2, LMNTD2, LOC100129858, LOC100129917, LOC100130581, LOC100131234, LOC100131347, LOC100286844, LOC100287765, LOC100288842,
LOC100288846, LOC100289361, LOC100289561, LOC100505549, LOC100505622, LOC100505687, LOC100505894, LOC100506083, LOC100507053, LOC100507501, LOC100507564, LOC100630923, LOC147804, LOC150776, LOC152217, LOC254128, LOC255512, LOC257358, LOC339803, LOC400604, LOC400752, LOC401397, LOC401588, LOC440288, LOC441242,
LOC554206, LOC645212, LOC645431, LOC645513, LOC646851, LOC654342, LOC728558, LOC728730, LOC729234, LOC729852, LOC730101, LOC731275, LOC92249, LOC96610, LPCAT3, LPCAT4, LRBA, LRCH4, LRIF1, LRIG1, LRIG2, LRRC20, LRRC40, LRRC45, LRRC57,
LRRC8A, LRRC8B, LRRIQ3, LSG1, LSM14B, LSM4, LTN1, LUC7L3, LUZP1, LYN, LYRM7, LYSET, LYSMD3, LYSMD4, M6PR, MAB21L1, MACROD1, MAD2L1BP, MAFF, MAGEH1, MAGOH, MAGT1, MAK, MALSU1, MAML1,
MAN1A2, MAN2B2, MAP2K2, MAP2K3, MAP3K14, MAP3K3, MAP3K7, MAP3K8, MAPKBP1, MARCHF7, MARF1, MARS1, MAST1, MAST4, MAT2A, MATCAP2, MAU2, MBD5, MBNL2, MCFD2, MCM2, MCMBP, MCOLN1, MCRS1, MCUR1,
ME2, MECP2, MECR, MED1, MED10, MED12, MED15, MED18, MED21, MED23, MED28, MED30, MED4, MED7, MED8, MELK, MELTF, MET, METAP2, METTL16, METTL17, METTL25B, METTL6, MFAP1, MFGE8,
MFSD12, MGAT2, MGMT, MGST3, MICU1, MICU3, MIEF1, MINDY1, MINDY3, MIR1539, MIR3175, MIR3180-4, MIR3180-5, MIR3191, MIR3665, MIR4523, MIR650, MIR718, MIS18A, MITD1, MKNK2, MKRN2, MLLT10, MMAB, MMUT,
MOAP1, MOB1A, MOB3C, MON2, MORN1, MOSPD1, MPG, MPHOSPH6, MPPE1, MPST, MRFAP1, MRI1, MRPL11, MRPL21, MRPL22, MRPL27, MRPL28, MRPL30, MRPL33, MRPL37, MRPL39, MRPL41, MRPL44, MRPL45, MRPL45P2,
MRPL52, MRPL55, MRPL9, MRPS10, MRPS11, MRPS16, MRPS18A, MRPS23, MRPS27, MRPS28, MRPS9, MS4A1, MSANTD2, MSANTD3, MSH2, MSL2, MSRB1, MT1X, MTFR2, MTHFD1, MTHFD2L, MTHFR, MTO1, MTRF1L, MTRFR,
MXI1, MYCBP, MYCL, MYL12A, MYL6, MYLK-AS1, MZT1, N4BP1, N4BP2L1, NAA10, NAF1, NAGPA, NANOS1, NANP, NAP1L4, NAPA, NARF, NARS1, NARS2, NAT14, NAT9, NBEAL2, NBPF11, NCAPG, NCBP1,
NCF4, NCKAP1L, NCKIPSD, NCSTN, NDC80, NDFIP1, NDRG3, NDUFA10, NDUFAF1, NDUFAF4, NDUFB10, NDUFB5, NDUFS3, NDUFS5, NDUFV1, NECAP2, NEDD4, NEIL2, NEK2, NELFA, NEMF, NEMP1, NENF, NEURL2, NF1,
NFATC4, NFX1, NHLRC2, NHLRC4, NICOL1, NIF3L1, NINJ1, NIPAL3, NKAP, NLRC3, NMB, NOD1, NOL6, NOL8, NOP10, NOP14, NOP58, NOPCHAP1, NPC1, NPEPPS, NPHP3-AS1, NPLOC4, NPPC, NR1H2, NRROS,
NSA2, NSDHL, NSMCE3, NSMF, NSUN3, NT5C3B, NT5DC3, NTAN1, NTHL1, NUBPL, NUDCD1, NUDT2, NUDT5, NUDT9, NUMA1, NUP107, NUP188, NUP210, NUP43, NUP85, NUP88, NUP93, NUSAP1, NVL, NXF1,
OCIAD2, OGFOD1, OIP5, OIP5-AS1, ORAI3, ORC3, ORMDL1, ORMDL3, OSBPL11, OSBPL7, OSGIN1, OSR2, OSTM1, OTUD6B, OTULIN, OXNAD1, PAAF1, PACC1, PAK4, PANK4, PANX1, PAPSS1, PARD6B, PCDHGC3, PCNA-AS1,
PCNP, PCNT, PCSK4, PCYOX1, PCYT1A, PDCD11, PDCD4, PDHA1, PDHB, PDP1, PDP2, PDSS1, PDXDC1, PDZD7, PDZD8, PEA15, PECR, PEPD, PER1, PEX11A, PEX13, PEX39, PFDN5, PFKFB3, PFKL,
PGAP1, PGAP3, PGM2, PGPEP1, PGRMC1, PHETA1, PHF10, PHF14, PHF20L1, PHF21B, PHKA1, PHKB, PHKG2, PHRF1, PHYKPL, PI4KA, PIEZO1, PIGA, PIGC, PIGG, PIGK, PIGL, PIGQ, PIGY, PIK3R1,
PIK3R3, PILRB, PIM3, PIP4K2C, PIP5K1A, PIP5K1C, PITHD1, PITPNA, PITPNM1, PJA1, PKN3, PLAA, PLAC8, PLBD2, PLD2, PLEKHF1, PLEKHM2, PLEKHM3, PLEKHO2, PLIN2, PLPBP, PLPP5, PLXNB2, PM20D1, PMEL,
PMM2, PMVK, POFUT3, POGLUT1, POGLUT2, POLB, POLD1, POLE4, POLG2, POLI, POLR1E, POLR1F, POLR1G, POLR2F, POLR2J2, POLR2L, POLR2M, POLR3H, POM121C, POMZP3, POU2AF1, POU3F1, PPARD, PPCS, PPFIA1,
PPID, PPIE, PPIH, PPM1E, PPM1G, PPP1CA, PPP1R13B, PPP2CB, PPP2R3B, PPP2R3C, PPP2R5A, PPP4R2, PPP4R3A, PPP5C, PQBP1, PRDX2, PREP, PRKAR2A, PRKRIP1, PRMT2IP, PRPF18, PRPF8, PRPSAP2, PRR13, PSAP,
PSAT1, PSEN2, PSKH1, PSMA4, PSMA5, PSMA6, PSMA7, PSMB6, PSMB7, PSMC3, PSMD1, PSMD10, PSMD11, PSMD2, PSMD4, PSMD5, PSMD6, PSME3, PSME4, PTDSS2, PTGES3, PTPN18, PTPRC, PTRH2, PUF60,
PURA, PWP2, PXN, QARS, RAB11B, RAB11FIP2, RAB20, RAB28, RAB2B, RAB33B, RAB3D, RAB5A, RAB5C, RAB8A, RABGAP1, RACGAP1, RAD1, RAD18, RAD21-AS1, RAD51AP2, RAD51C, RAD52, RADX, RALA, RALGDS,
RALGPS1, RAMAC, RANBP6, RARS1, RARS2, RASA4CP, RB1, RBAK, RBAK-RBAKDN, RBBP9, RBIS, RBL1, RBM23, RBM26-AS1, RBMS2, RCL1, RCN2, RDM1, RECK, REEP2, REEP6, RESF1, RETREG3, REXO1, RFTN1,
RFX2, RGP1, RGS1, RGS14, RHEBL1, RHOT2, RHOV, RIC8B, RIDA, RIMS3, RINL, RINT1, RIPK3, RIT1, RLF, RLIM, RMI2, RNASEH2A, RND1, RNF139, RNF141, RNF166, RNF170, RNF185, RNF19B,
RNF215, RNF224, RNF4, RNFT1, RNGTT, RNU11, RPAP1, RPAP2, RPGR, RPL13A, RPL13AP5, RPL22, RPL27, RPL3, RPL35A, RPL4, RPLP1, RPN2, RPRD1B, RPS13, RPS23, RPS26, RPS28, RPS29, RRN3,
RRP1, RRP15, RRP1B, RRP7A, RRP7BP, RSL1D1, RSL24D1, RSRP1, RSU1, RTCA, RTKN2, RTTN, RUFY1, RUNDC1, RUSF1, RWDD4, S100A13, SAAL1, SACK1G, SAP30BP, SAP30L-AS1, SART1, SAT2, SAXO6, SAYSD1,
SBNO2, SC5D, SCAF1, SCAMP2, SCAMP3, SCAND3, SCAP, SCMH1, SCRN3, SDF2, SDHAP1, SDHC, SDR42E1, SEC23A, SEC23B, SEC31A, SELENOO, SELENOS, SELENOW, SEM1, SEMA3G, SEMA4B, SEMA7A, SENP2, SENP5,
SENP6, SEPTIN7, SEPTIN7P2, SEPTIN7P9, SERAC1, SERGEF, SERHL2, SERINC1, SERP1, SESN2, SETD4, SF3B1, SF3B5, SFXN2, SGO2, SGTA, SH3BGR, SH3GLB1, SHLD1, SIN3B, SIRT2, SIRT4, SKA1, SKA3, SKIC3,
SLAMF7, SLC10A3, SLC11A2, SLC22A5, SLC25A16, SLC25A30, SLC25A4, SLC25A42, SLC25A43, SLC25A44, SLC25A46, SLC25A6, SLC26A6, SLC2A13, SLC30A1, SLC30A4, SLC30A9, SLC31A2, SLC35A3, SLC35E2B, SLC35F6, SLC37A3, SLC38A7, SLC38A9, SLC39A9,
SLC66A2, SLC8B1, SLC9A3-OT1, SLC9A6, SLF1, SLFN5, SLTM, SMAD4, SMAP1, SMARCD2, SMARCD3, SMC5, SMDT1, SMG6, SMG8, SMNDC1, SMPDL3B, SMUG1, SMURF1, SNAI3, SNAPC1, SNAPC2, SNAPC3, SNHG1, SNHG5,
SNIP1, SNORA10, SNORA17A, SNRK, SNRNP27, SNRNP48, SNRPA1, SNRPF, SNX10, SNX16, SNX18, SNX19, SNX27, SNX30, SNX32, SNX5, SOCS4, SOCS5, SP140L, SP2, SPAG8, SPATA2, SPATA24, SPATA4, SPATA7,
SPECC1, SPG7, SPHK2, SPIN1, SPIN2B, SPINK2, SPINT2, SPOPL, SPRED2, SPRYD3, SPRYD4, SPRYD7, SPTAN1, SQLE, SRFBP1, SRGN, SRP14, SRP68, SRPK2, SRRD, SRSF10, SRSF11, SRSF6, SRSF9, SSR2,
STAG1, STAG3L2, STAG3L3, STAG3L4, STAM, STAP1, STARD3, STARD3NL, STAT1, STAT2, STAT5B, STAT6, STAU1, STEEP1, STK11IP, STK24, STOML1, STOML2, STRADB, STRN, STUB1, STX4, SUCLA2, SUCLG1, SUDS3,
SUGP2, SUGT1, SUMF2, SUMO3, SUPT4H1, SURF1, SUSD6, SUV39H2, SUZ12, SYNJ1, SYS1-DBNDD2, SYT11, TAB3, TACO1, TAF1, TAF13, TAF1D, TAF2, TAF3, TAGAP, TALDO1, TANC1, TBC1D10A, TBC1D13, TBC1D14,
TBC1D15, TBC1D19, TBC1D7, TBCD, TBCEL, TCIRG1, TCOF1, TCP11L2, TDP2, TECR, TELO2, TENT5C, TESC, TESK2, TEX261, TGFBR1, TGS1, THADA, THAP11, THAP2, THAP5, THEMIS2, THOC5, THOC7, THOP1,
THSD1P1, THUMPD3, TIA1, TIAL1, TICRR, TIGD4, TIMELESS, TIMM22, TIMM29, TINF2, TJAP1, TLE6, TM9SF2, TMA7, TMED1, TMED7, TMED7-TICAM2, TMEM101, TMEM135, TMEM138, TMEM147, TMEM14A, TMEM14B, TMEM14C, TMEM167A,
TMEM185A, TMEM203, TMEM230, TMEM39B, TMEM44, TMEM50A, TMEM52, TMEM63C, TMEM67, TMEM94, TMPPE, TMT1A, TMUB2, TNFRSF10A-DT, TNFRSF13B, TNFSF9, TNPO1, TNRC18, TNS2, TOGARAM1, TOLLIP, TOMM22, TOMM40L, TOP2A, TOP3A,
TOP3B, TOP6BL, TOR1A, TP53TG1, TPCN2, TPP2, TPR, TPRKB, TPST1, TRAF3IP2-AS1, TRAF5, TRAK2, TRAP1, TRAPPC10, TRAPPC14, TRAPPC2, TRAPPC3, TRAPPC5, TRIB2, TRIM32, TRIM33, TRIM38, TRIM5, TRIM56, TRIM59,
TRIP4, TRIR, TRMT1, TRMT10B, TRMT10C, TRMT11, TRMT44, TRMT6, TRNAU1AP, TRPC4AP, TSC1, TSG101, TSLIG3C, TSN, TSNAX, TSNAX-DISC1, TSR2, TTC1, TTC14, TTC21A, TTC21B, TTC27, TTC28-AS1, TTF1, TUBA1C,
TUBA4A, TUBB2A, TUBG1, TUBG2, TUBGCP6, TUFM, TUT4, TVP23B, TWF1, TXLNA, TXLNB, TXLNGY, TXN, TXN2, TXNDC11, TXNDC16, TXNL4A, TYW1B, TYW2, TYW5, U2SURP, UAP1, UBA52, UBA6-DT, UBALD2,
UBB, UBE2A, UBE2C, UBE2N, UBE2V1, UBE3B, UBE3D, UBE4A, UBLCP1, UBOX5, UBR1, UBXN1, UBXN6, UCK1, UCP2, UFL1, UGP2, ULBP2, ULBP3, ULK1, UNC119, UPF1, UPF2, UPF3B, UPP1,
URB1-DT, URM1, USP13, USP22, USP39, USP46, USP5, USPL1, UTP25, VAMP1, VAMP2, VBP1, VCPIP1, VCPKMT, VMP1, VNN2, VPS13B, VPS13D, VPS16, VPS33A, VPS33B, VPS39, VPS53, VTA1, VTI1A,
VWA8, WAS, WASHC2C, WASHC4, WBP2NL, WDPCP, WDR17, WDR19, WDR20, WDR4, WDR45, WDR55, WDR5B, WDR7, WDR70, WDTC1, WRAP73, WWP1, WWP2, XKR8, XPNPEP1, XPO7, XRCC3, XRCC4, XTBD1,
XXYLT1, YBEY, YIPF1, YIPF2, YIPF5, YIPF6, YKT6, YPEL1, YTHDF1, YWHAB, YWHAG, ZBED11, ZBED5, ZBED8L, ZBTB3, ZBTB34, ZBTB35, ZBTB4, ZC3H11A, ZC3HC1, ZC4H2, ZCCHC10, ZCCHC17, ZCCHC7, ZDHHC13,
ZDHHC18, ZDHHC24, ZDHHC5, ZFAT, ZFP14, ZFP2, ZFPL1, ZFYVE27, ZHX2, ZKSCAN1, ZMAT2, ZMAT3, ZMIZ1, ZMYM4, ZNF136, ZNF14, ZNF143, ZNF17, ZNF180, ZNF182, ZNF207, ZNF24, ZNF251, ZNF254, ZNF266,
ZNF271P, ZNF273, ZNF275, ZNF28, ZNF286A, ZNF287, ZNF304, ZNF322, ZNF324, ZNF324B, ZNF343, ZNF346, ZNF347, ZNF354A, ZNF354B, ZNF37A, ZNF408, ZNF417, ZNF432, ZNF44, ZNF441, ZNF445, ZNF451, ZNF468, ZNF473CR,
ZNF48, ZNF484, ZNF486, ZNF490, ZNF491, ZNF493, ZNF501, ZNF510, ZNF512, ZNF519, ZNF521, ZNF551, ZNF554, ZNF557, ZNF563, ZNF564, ZNF572, ZNF573, ZNF582, ZNF585B, ZNF586, ZNF592, ZNF594, ZNF600, ZNF611,
ZNF622, ZNF626, ZNF627, ZNF655, ZNF665, ZNF669, ZNF671, ZNF674, ZNF680, ZNF695, ZNF706, ZNF709, ZNF726, ZNF749, ZNF761, ZNF765, ZNF766, ZNF770, ZNF771, ZNF773, ZNF774, ZNF780B, ZNF8, ZNF813, ZNF821,
ZNF83, ZNF835, ZNF836, ZNF839, ZNF843, ZNF844, ZNF845, ZNF85, ZNF878, ZNF879, ZNF90, ZNF91, ZNF93, ZNG1C, ZNG1E, ZRANB3, ZSCAN12, ZSCAN16, ZSCAN2, ZSCAN21, ZSCAN25, ZSCAN30, ZSCAN9, ZSWIM3, ZXDB

Gene list: POLR2A Raji hg19
